Gene list: KARPAS-620
Species: Homo sapiens
Database: Harmonizome dataset Sanger Dependency Map Cancer Cell Line Proteomics
Description: cell line derived from Plasma Cell Myeloma Tumour (Cell Model Passports, SIDM01006)
Link: https://cellmodelpassports.sanger.ac.uk/passports/SIDM01006
Set type: cell line
Association: gene-cell line associations by differential expression of genes across cell lines
Measurement: protein expression by mass spectrometry

Higher abundance (100):
- CAMKV (CaM kinase like vesicle associated)
- ARID3A (AT-rich interaction domain 3A)
- CHMP2A (charged multivesicular body protein 2A)
- DCPS (decapping enzyme, scavenger)
- ERP29 (endoplasmic reticulum protein 29)
- SUPT5H (SPT5 homolog, DSIF elongation factor subunit)
- JCHAIN (joining chain of multimeric IgA and IgM)
- DNAJB11 (DnaJ heat shock protein family (Hsp40) member B11)
- GM2A (ganglioside GM2 activator)
- ERP44 (endoplasmic reticulum protein 44)
- SUB1 (SUB1 regulator of transcription)
- RFC2 (replication factor C subunit 2)
- PM20D2 (peptidase M20 domain containing 2)
- SPCS2 (signal peptidase complex subunit 2)
- PAAF1 (proteasomal ATPase associated factor 1)
- SND1 (staphylococcal nuclease and tudor domain containing 1)
- NUBP2 (NUBP iron-sulfur cluster assembly factor 2, cytosolic)
- PSME2 (proteasome activator subunit 2)
- TMT1A (thiol methyltransferase 1A)
- N4BP1 (NEDD4 binding protein 1)
- GPX7 (glutathione peroxidase 7)
- ALDH16A1 (aldehyde dehydrogenase 16 family member A1)
- PRDX4 (peroxiredoxin 4)
- CSK (C-terminal Src kinase)
- CLIP2 (CAP-Gly domain containing linker protein 2)
- CHAMP1 (chromosome alignment maintaining phosphoprotein 1)
- NAF1 (nuclear assembly factor 1 ribonucleoprotein)
- NRF1 (nuclear respiratory factor 1)
- GSN (gelsolin)
- APOE (apolipoprotein E)
- TRMT112 (tRNA methyltransferase activator subunit 11-2)
- FKBP11 (FKBP prolyl isomerase 11)
- USP7 (ubiquitin specific peptidase 7)
- EML4 (EMAP like 4)
- SMCHD1 (structural maintenance of chromosomes flexible hinge domain containing 1)
- MYOZ2 (myozenin 2)
- UBA5 (ubiquitin like modifier activating enzyme 5)
- CORO1A (coronin 1A)
- LIMD1 (LIM domain containing 1)
- FCRLA (Fc receptor like A)
- HSD17B7 (hydroxysteroid 17-beta dehydrogenase 7)
- VTN (vitronectin)
- PAK1 (p21 (RAC1) activated kinase 1)
- GUSB (glucuronidase beta)
- TRAPPC5 (trafficking protein particle complex subunit 5)
- RALGPS2 (Ral GEF with PH domain and SH3 binding motif 2)
- ATP13A1 (ATPase 13A1)
- PKN2 (protein kinase N2)
- KRT14 (keratin 14)
- SYVN1 (synoviolin 1)
- MPG (N-methylpurine DNA glycosylase)
- TXNDC5 (thioredoxin domain containing 5)
- RNASEL (ribonuclease L)
- NDUFAF4 (NADH:ubiquinone oxidoreductase complex assembly factor 4)
- TRIM27 (tripartite motif containing 27)
- CORO7 (coronin 7)
- PDIA4 (protein disulfide isomerase family A member 4)
- FKBP2 (FKBP prolyl isomerase 2)
- MZB1 (marginal zone B and B1 cell specific protein)
- IGKC (immunoglobulin kappa constant)
- ELP2 (elongator acetyltransferase complex subunit 2)
- CASP1 (caspase 1)
- TPP2 (tripeptidyl peptidase 2)
- HOMER3 (homer scaffold protein 3)
- SLC38A1 (solute carrier family 38 member 1)
- TES (testin LIM domain protein)
- TPD52 (tumor protein D52)
- ARHGAP17 (Rho GTPase activating protein 17)
- PSMB9 (proteasome 20S subunit beta 9)
- AFF2 (ALF transcription elongation factor 2)
- TFDP1 (transcription factor Dp-1)
- ACY3 (aminoacylase 3)
- CHID1 (chitinase domain containing 1)
- MANF (mesencephalic astrocyte derived neurotrophic factor)
- STK10 (serine/threonine kinase 10)
- ZNF706 (zinc finger protein 706)
- SUPT4H1 (SPT4 homolog, DSIF elongation factor subunit)
- MYDGF (myeloid derived growth factor)
- NCDN (neurochondrin)
- SPCS3 (signal peptidase complex subunit 3)
- PSMD10 (proteasome 26S subunit, non-ATPase 10)
- MAP2K2 (mitogen-activated protein kinase kinase 2)
- PTPN6 (protein tyrosine phosphatase non-receptor type 6)
- SPDL1 (spindle apparatus coiled-coil protein 1)
- TRIP12 (thyroid hormone receptor interactor 12)
- PRKD2 (protein kinase D2)
- PRDX5 (peroxiredoxin 5)
- ICAM3 (intercellular adhesion molecule 3)
- TAPBPL (TAP binding protein like)
- SDF2L1 (stromal cell derived factor 2 like 1)
- ZFAND6 (zinc finger AN1-type containing 6)
- DDX39A (DExD-box helicase 39A)
- C11orf16 (chromosome 11 open reading frame 16)
- PLCH1 (phospholipase C eta 1)
- VPS45 (vacuolar protein sorting 45 homolog)
- RABEP2 (rabaptin, RAB GTPase binding effector protein 2)
- PYCARD (PYD and CARD domain containing)
- PPIB (peptidylprolyl isomerase B)
- CNPY3 (canopy FGF signaling regulator 3)
- HSP90B1 (heat shock protein 90 beta family member 1)

Lower abundance (100):
CCNB2, NKIRAS2, GCC2, SPTY2D1, EXOC5, LIMA1, GIPC1, STX12, SLC25A24, PPP1R9B, AGPAT1, NHLRC2, ARAP1, NCBP2, MRPL15, CCP110, DDX52, SH3BP4, HAUS1, NR3C1, NKPD1, BCORL1, RIOK1, CD151, ACOX1,
DPP9, MRPL33, LPCAT2, MRPL52, RBM34, ZYX, MFN2, ATPAF1, ATL3, JUNB, MCU, SLC39A10, PLRG1, NYX, MICU1, ATP4A, METTL5, REXO4, NEDD4L, SPAG7, AK1, ORC1, STRIP1, PLEKHG4B, ANKS6,
ACADSB, KPNA4, RAP1A, PRMT3, XYLT2, SCRN1, GALNT2, NAA20, RDH14, ZFYVE19, FTSJ1, ZNF346, CLK3, FN3KRP, BRD1, DSTN, OXLD1, BRAP, IAH1, CFL2, HNRNPLL, FCHO2, YES1, TBK1, PI4K2A,
PPT1, BRIX1, TM9SF1, ZNF296, NRAS, ACTG1P22, MFN1, YPEL5, GOLGA2, NDC1, NDRG3, WDR89, SAMM50, WDR3, SRMS, UTP18, CRABP2, LOC105371061, MIR513A1, MAP7D1, CSNK1D, RTN4, WDR18, FYTTD1, VPS41
